GO term: tRNA-splicing ligase complex
Species: Dictyostelium discoideum
Database: Gene Ontology annotations
Description: A protein complex that catalyzes the ligation of cleaved pre-tRNAs by directly joining spliced tRNA halves to mature-sized tRNAs by incorporating the precursor-derived splice junction phosphate into the mature tRNA as a canonical 3',5'-phosphodiester.
Identifier: GO:0072669
Synonyms: tRNA splicing ligase complex
Parent terms: is a intracellular protein-containing complex; is a catalytic complex
Aspect: cellular component
Evidence codes: IBA biological aspect of ancestor; IEA electronic annotation

Genes annotated directly (4):
- DDB_G0278481 (UPF0027 family protein): part of, IEA; IBA
- DDB_G0288385 (hypothetical protein): part of, IBA
- DDB_G0293404 (hypothetical protein): part of, IBA
- DDB_G0275847 (hypothetical protein): part of, IBA
